Organism: Danio rerio
Source: Gene Ontology annotations
Aspect: biological process
Evidence codes: IEA electronic annotation; IGI genetic interaction

Genes annotated directly (3):
- cdc73 (cell division cycle 73, Paf1/RNA polymerase II complex component, homolog (S. cerevisiae)): acts upstream of or within, IGI with ZFIN:ZDB-GENO-101022-4, ZFIN:ZDB-MRPHLNO-100823-6 PMID:20603019
- trim33 (tripartite motif containing 33): acts upstream of or within, IGI with ZFIN:ZDB-GENO-101022-4, ZFIN:ZDB-MRPHLNO-100823-6 PMID:20603019
- zmynd11 (zinc finger, MYND-type containing 11): involved in, IEA

Further genes annotated to more specific terms (10):
cdk13, cdk12, ell2, si:ch73-61d6.3, gtf2f1, supt5h, wdr82, rnf8, brd4, rnf168

GO term: regulation of transcription elongation by RNA polymerase II
Any process that modulates the frequency, rate or extent of transcription elongation, the extension of an RNA molecule after transcription initiation and promoter clearance by the addition of ribonucleotides, catalyzed by RNA polymerase II.
Identifier: GO:0034243
Synonyms: regulation of RNA elongation from RNA polymerase II promoter; regulation of transcription elongation from RNA polymerase II promoter
Parent terms: is a regulation of DNA-templated transcription elongation
Regulates: regulates transcription elongation by RNA polymerase II
Child terms with annotated genes: positive regulation of transcription elongation by RNA polymerase II (9); negative regulation of transcription elongation by RNA polymerase II (3)
